Set: GOBP_NOTCH_RECEPTOR_PROCESSING
Species: Homo sapiens
Database: MSigDB 2026.2.Hs, GO biological process
Description: Notch receptor processing
Exact source: GO:0007220

Members (9):
PSENEN, PSEN2, TM2D3, APH1B, NCSTN, GALNT11, APH1A, PSEN1, ADAM17
